microRNA set: HCG25
Species: Homo sapiens
Database: miEAA, NPInter mature

microRNAs (7):
hsa-miR-215-5p hsa-miR-141-3p hsa-miR-200a-5p hsa-miR-149-3p hsa-miR-6504-3p hsa-miR-3064-3p hsa-miR-192-3p
